Gene list: BL1167 (MCPH1)
Species: Homo sapiens
Database: Harmonizome dataset NURSA Protein Complexes
Set type: protein complex
Association: protein-protein complex associations by identification of protein in complex recovered using IP-MS
Measurement: protein complex by immuno-precipitation followed by mass spectrometry

Genes (225):
ABCF1, ACTB, ACTG2, AGAP1, AHNAK, ANXA2, ARAP2, ARF3, ARL1, BAG3, BIN1, BUB3, CAD, CAMSAP2, CAPG, CAPNS1, CCAR2, CCT2, CCT3, CCT4, CCT5, CCT6A, CCT7, CCT8, CEP170,
CKAP5, CLASP1, CLASP2, CLINT1, CNOT1, CNOT11, CNOT12, CNOT2, CNOT3, CNOT7, CNOT9, COPG2, CPAP, CRBN, CSE1L, CUL4A, DARS1, DCD, DDB1, DDIT4, DDX39A, DDX3Y, DIAPH1, DIAPH3, DLAT,
DNM3, DSP, EEF1A1, EEF1A2, EEF1B2, EEF1D, EEF1E1, EEF1G, EFHD2, EIF3F, EIF4A1, EIF4A2, EIF4A3, EIF4G1, EPRS1, ETS2, EXOSC10, FADD, FAM111B, FASN, FHL3, FLNA, FLYWCH2, FUBP3, G6PD,
GAPDH, GAPVD1, GCN1, GOPC, GTF3C4, H2BC10, HCFC1, HDLBP, HNRNPD, HNRNPK, HNRNPM, HNRNPU, HSP90AA1, HSP90AB1, HSPA1A, HSPA1B, HSPA1L, HSPA2, HSPA5, HSPA6, HSPA8, HSPB1, HSPD1, HUWE1, IARS1,
ILF3, IPO5, IPO9, IQGAP1, KARS1, KCTD20, KHDRBS1, KIF11, KPNB1, LARS1, LCT, LRRC40, MAD1L1, MAGED2, MATR3, MCPH1, MTA2, MTCL2, NDRG1, NIBAN2, NONO, NUCLEOLIN, NUDT21, NUMA1, NUP93,
OAS3, OSBPL3, OSBPL6, OXSR1, PA2G4, PA2G4P4, PABPC4, PATL1, PCBP1, PCBP2, PCBP3, PDXDC1, PFKL, PHGDH, PKM, PLA2G4A, PLIN3, PLOD1, PLOD2, PLOD3, POLDIP3, PPFIA1, PPFIBP1, PRDX1, PRDX6,
PRPF8, PSMD3, QKI, RAB3GAP2, RABGAP1, RANGAP1, RARS1, RBBP4, RBBP7, RFC2, RFC3, RFC4, RIC8A, RIN1, RPA1, RPLP0, RPS3, RPS4X, RPSA, RUVBL1, RUVBL2, SAR1A, SCYL2, SEC16A, SEPTIN7,
SEPTIN8, SEPTIN9, SET, SF3A1, SF3B3, SF3B6, SFPQ, SMARCE1, SMC2, SNRNP200, SNRPD3, SNRPE, SNRPN, SPAG5, SPATA7, SRRM2, ST13, TARDBP, TCP1, TLN1, TNPO1, TOP2A, TPD52L2, TRIM21, TRIM25,
TRIM28, TRIP13, TSN, TTC13, TUBA1A, TUBA1B, TUBA1C, TUBA3E, TUBA4A, TUBB, TUBB2A, TUBB3, TUBB4B, TUBB6, U2AF1, UBAP2L, UBE2E1, USO1, VIM, VPS53, WNK1, WRNIP1, WTAP, XPO1, ZBTB21
